Organism: Homo sapiens
Source: Enrichr library DisGeNET
Set type: genes associated with a disease
Resource: https://www.disgenet.org

Genes (18):
- ATM (ATM serine/threonine kinase)
- B3GNT3 (UDP-GlcNAc:betaGal beta-1,3-N-acetylglucosaminyltransferase 3)
- DLL4 (delta like canonical Notch ligand 4)
- EGF (epidermal growth factor)
- EZR (ezrin)
- GINS2 (GINS complex subunit 2)
- IL6 (interleukin 6)
- KHDRBS1 (KH RNA binding domain containing, signal transduction associated 1)
- MDK (midkine)
- MIF (macrophage migration inhibitory factor)
- MMP9 (matrix metallopeptidase 9)
- MRC1 (mannose receptor C-type 1)
- MSH2 (mutS homolog 2)
- PTN (pleiotrophin)
- SIPA1 (signal-induced proliferation-associated 1)
- SIX1 (SIX homeobox 1)
- SLC9A1 (solute carrier family 9 member A1)
- URGCP (upregulator of cell proliferation)

Gene list: stage, cervical cancer
